GO term: regulation of sulfur metabolic process
Species: Candida albicans SC5314
Database: Gene Ontology annotations
Description: Any process that modulates the frequency, rate or extent of the chemical reactions and pathways involving sulfur, the nonmetallic element sulfur or compounds that contain sulfur.
Identifier: GO:0042762
Synonyms: regulation of sulfur metabolism; regulation of sulphur metabolic process; regulation of sulphur metabolism
Parent terms: is a regulation of metabolic process
Regulates: regulates sulfur compound metabolic process
Child terms with annotated genes: regulation of acyl-CoA biosynthetic process (1); regulation of isopentenyl diphosphate biosynthetic process, mevalonate pathway (1)
Aspect: biological process
Evidence codes: IMP mutant phenotype

Genes annotated directly (1):
- CTR9: acts upstream of or within, IMP PMID:39316797

Further genes annotated to more specific terms (2):
SIT4 PDK2
